# mmu-miR-365

Organism: Mus musculus
Source: Enrichr library TargetScan microRNA 2017
Set type: predicted targets of a microRNA
Resource: http://www.targetscan.org/

Genes (1482):
Aadacl3, Aadacl4, Aar2, Abca8b, Abcb7, Abcd3, Abcg4, Abhd15, Abhd6, Abi1, Abl2, Abtb1, Abtb2, Acad8, Acap2, Acer3, Acot4, Acsm5, Actr1a, Acvr1, Acvr2a, Acvr2b, Adam22, Adamts15, Adamts18,
Adamts6, Adamtsl1, Adamtsl2, Adarb2, Adcy1, Adcy2, Adcy6, Adcyap1, Add3, Adgra1, Adgrf1, Adipor2, Adm, Adm2, Aebp2, Afap1l2, Aga, Agbl4, Agfg2, Agpat3, Agtrap, Ahcyl1, Ahr, Aifm2, Ak3,
Akap11, Akap6, Akirin2, Akt3, Aldh5a1, Aldob, Alg6, Ambn, Amer1, Ammecr1, Amph, Angpt1, Angptl2, Ankmy2, Ankrd11, Ankrd17, Ankrd28, Ankrd33b, Ankrd49, Ankrd50, Anks1, Antxr1, Ap1g1, Ap2a2, Apaf1,
Aph1b, Api5, Apln, Apoa5, Apool, Appbp2, Aqp3, Arel1, Arfgef2, Arfip2, Arhgap1, Arhgap12, Arhgap10, Arhgap31, Arhgef15, Arl15, Arl4a, Armcx3, Arnt, Arpc4, ARPC4-TTLL3, Arrb1, Arrb2, Arrdc2, Arrdc3,
Arsj, Asf1a, Atg14, Atg2b, Atg4a, Atg4b, Atp13a3, Atp2a3, Atp2c1, ATP5J2-PTCD1, Atp5mf, Atp6v0e2, Atp6v1g1, Atp7a, Atp8a1, Atp8a2, Atrn, Atxn1l, Atxn7, Atxn7l3, Atxn7l3b, AW554918, Awat1, Azin1, B4galt1,
B4galt3, Bach1, Bbs12, Bcat1, Bcdin3d, Bckdhb, Bcl11b, Bcl2, Bcl3, Bdnf, Bdp1, Bend3, BEX5, Bhlhe22, Bloc1s2, Bmi1, Bmpr2, Bnc2, Bnip3l, Brd4, Brwd3, Btbd1, Btg2, C11ORF54, C11ORF87,
C14ORF159, C14ORF2, C14ORF28, C15ORF39, C16ORF52, C17ORF107, C18ORF25, C1ORF185, C1ORF43, C1rl, C22ORF39, C2ORF71, C3ORF70, C5ORF22, C5ORF38, C5ORF63, C6ORF106, C6ORF223, C6ORF89, C7ORF71, C8ORF34, C8ORF44-SGK3, C9orf72, Ca12, Ca5b,
Cabs1, Cachd1, Cacna1e, Cacnb3, Cacul1, Calu, Camk2g, Cand1, Capn12, Carhsp1, Casp2, Casq2, Cast, Cbfb, Cbln2, Cbx5, Ccdc126, Ccdc14, Ccdc141, Ccdc146, Ccdc152, CCDC169-SOHLH2, Ccdc174, Ccdc25, Ccdc6,
Ccdc68, Ccdc69, Ccdc71l, Ccdc93, Ccer1, Ccn1, Ccnd1, Ccr1, Ccser1, Cd109, Cd247, Cd44, Cd47, Cd5l, Cd6, Cd99l2, Cdc42, Cdc42ep2, Cdc6, Cdca7, Cdh24, Cdip1, Cdk2, Cdk6, Cdon,
Cdt1, Cdx1, CENPBD1, Cenpf, Cenpn, Cep170, Cep41, Cep44, Cerk, Cers2, Cfap97, Chd2, Chd8, Chd9, Chfr, Chic1, Chm, Chrna6, Ciao1, Clcn4, Clcn6, Cldn11, Cldn12, Cldn18, Cldn5,
Clhc1, Cln5, Clpsl2, Clpx, Clspn, Cmip, Cmtm3, Cmya5, Cnksr1, Cnnm4, Cnot6l, Cnot7, Cnppd1, Cnst, Cntf, Cntn2, Cntn4, Cntnap2, Col22a1, Col7a1, COMMD3-BMI1, Commd7, Copa, Coro6, Cp,
Cped1, Cplx2, Cpm, Cpox, Cpsf6, Crb2, Creb3l2, Creb5, Crebl2, Crebrf, Crhr1, Crygs, Csdc2, Csk, Csmd1, Csmd3, Cspg4, Csrnp3, Ctsk, Cul2, Cul3, Cx3cl1, CXORF66, Cyb561d1, Cyb5rl,
Cybb, Cyld, Cyp11a1, Cyp19a1, Cyp2u1, Cyth4, Dab2ip, Dact1, Dag1, Dcaf1, Dcaf7, DCANP1, Dchs2, Dcp2, Dctn1, Dcun1d4, Dcun1d5, Ddah1, Ddx21, DEFB129, Dennd1b, Dennd2b, Dennd4c, Dennd5b, Dennd6a,
Dffb, Dhx35, Dido1, Disp3, Dixdc1, Dkk2, Dlat, Dlg2, Dlg3, Dlgap1, Dlgap2, Dlgap4, Dll4, Dlx3, Dmac2, Dmd, Dmpk, Dnai3, Dnajb4, Dnajc18, Dnm3, Dock4, Dock5, Dok6, Dpf2,
Dpf3, Dpp6, Dpp9, Dpyd, Dpysl3, Dsc2, Dsel, Dtna, Dynlt3, Dyrk2, Dzip1l, E2f2, Rho, Eaf1, Edc3, Edem3, Ednra, Eeig2, Efcab14, Efemp1, Eftud2, Egf, Ehd1, Ehd2, Ehf,
Ei24, Eif2s1, Eif4e3, Eif4ebp2, Elavl2, Elfn2, Elmo1, Elovl2, Eml4, Emp2, Emx1, Enah, Ensa, Entpd1, Entpd7, Entrep2, Epas1, Epb41, Epcam, Epha4, Epn1, Epn3, Erbb4, Ercc4, Ercc6l2,
Ergic2, Erlin2, Erp44, Esrra, Esyt3, Ets1, Etv1, Etv6, Exd1, Exoc3l4, Exoc4, Exoc5, Exoc7, Eya2, Eya3, F2rl2, F2rl3, Fads1, Faf2, Faim2, Fam120aos, Fam135b, Fam177a, Fam219a, Fam3c,
Fam53a, Fam78a, Fam89b, Fam91a1, Fan1, Farp1, Fat3, Fbxl17, Fbxl20, Fbxo27, Fbxo30, Fbxo31, Fbxo46, Fbxo48, Fbxw11, Fen1, Fgf1, Fgf14, Fgf2, Fgf23, Fgf5, Fgf9, Fgfbp1, Fgfr1, Fgl2,
Fhip2b, Fkbp5, Fmn1, Fmn2, Fndc3b, Focad, Foxi1, Foxk1, Foxk2, Foxn2, FRMD1, Frmpd4, Frs2, Fstl1, Fut8, Fut9, Fxr1, Rufy3, Fyttd1, Fzd5, Fzd6, G3bp2, Gabarapl1, Gabbr2, Gabpa,
Gabpb1, Gabra6, Gabrd, Gabrg2, Gal3st3, Galnt4, Galnt7, Gas7, Gata4, Gatad2b, Gbf1, Gch1, Gcn1, Gdap1, Gdf11, Gemin7, Gfod1, Gid8, Gipc2, Gk5, Glce, Glipr1, Glo1, Glul, Gmeb2,
Gmfb, Gna13, Gnal, Gnl3l, Golga3, Golm2, Golt1b, Gosr2, Got1, Gpam, Gpc6, Gpd2, Gpm6a, Gpr107, Gpr146, Gpr155, Gpr180, Gpr83, Gpx6, Gramd1c, Gramd2a, Grb7, Gria1, Gria4, Grin2a,
Grip1, Grip2, Grm1, Grm6, Grpel2, Grsf1, Gsg1l, Gskip, Gtpbp8, Gxylt1, Hacd3, Hace1, Hadha, Hbegf, Hcfc2, Hdac4, Hdac5, Hdac9, Hebp2, Hecw2, Heg1, Helz2, Heph, Hephl1, Hes6,
Hhip, Hif1an, Hif3a, Hip1, Hipk1, Hipk2, Hjv, Hkdc1, Hmga2, Hmgcr, Hmgcs1, Hmox1, Hnf4a, Hnrnpa2b1, Hnrnph3, Cpd, Hook1, Hook3, Hoxa9, Hoxb13, Hoxd13, Hrct1, Hs1bp3, Hs6st1, Hs6st3,
Hsf5, Htr4, Htra3, Hycc1, Icos, Ide, Ift54, Ift57, Igdcc4, Igf1, Igf1r, Igf2, Igf2bp1, Igfbp4, Ikzf4, Il1rap, Il22ra1, Il6ra, Il6st, Inf2, Ing1, Ing3, Inka2, Ino80d, Inpp4a,
Insc, Insyn2a, Ints3, Ints6, Ip6k1, Ipcef1, Ipo5, Iqcj, Iqsec3, Irf2bp2, Itgb8, Itpr1, Itpripl2, Ivd, Jade1, Jade2, Jchain, Jph1, Jph2, Kalrn, Kansl1, Kansl1l, Kat2a, Kat6a, Katnal1,
Kazn, Kbtbd11, Kbtbd13, Kbtbd2, Kbtbd6, Kcna4, Kcna7, Kcnc1, Kcnc4, Kcnh2, Kcnj10, Kcnj15, Kcnj2, Kcnj3, Kcnj9, Kcnk10, Kcnn3, Kcns3, Kctd2, Kctd9, Kdm2a, Kdm3a, Kdm5a, Kdr, Kdsr, KIAA0040,
KIAA0100, KIAA0355, KIAA0408, KIAA0825, KIAA1217, KIAA1324, KIAA1324L, KIAA2026, Kif16b, Kif1b, Kif21b, Kif26a, Kif3c, Kit, Klf3, Klf8, Klhdc3, Klhdc7a, Klhdc8a, Klhl1, Klhl20, Klhl24, Klhl25, Klhl26, Klhl28,
Klhl4, Klhl7, Klk10, Kmt2d, Kmt2e, Kpna1, Kpna4, Kras, Krt74, Ksr2, L3mbtl3, Lamp1, Lamp2, Lancl1, Lancl2, Larp1, Larp1b, Lca5, Ldb1, Ldb3, Ldlrad4, Letm1, Lgi2, Lgr4, Lhfpl6,
Lif, Lifr, Limd1, Lims1, Lin7c, Lin9, LINC00598, Lix1, Lmod1, Lmtk2, Lmx1b, Lnpk, Lnx1, Lpcat1, Lrch2, Lrp3, Lrp8, Lrrc14, Lrrc15, Lrrc2, Lrrc20, Lrrc42, Lrrc51, Lrrc8b, Lrrc8c, Lrrtm3,
Lsamp, Lsm11, Luzp1, Ly6h, Lzts1, Lzts3, Mab21l3, Macrod2, Maf, Mafg, Mageb6-ps, Magee2, Mak16, Malt1, Map2k3, Map2k7, Map3k13, Map3k8, Map4, Map4k3, Map9, Mapk1ip1l, Mapkapk2, Marchf1, Marchf3,
Mark2, Matcap1, Mau2, Mblac2, Mcam, Mcf2l, Mcm2, Mcph1, Mcrip1, Mcrs1, Mcts1, Mcur1, Mecr, Med12l, Med21, Mef2c, Meis1, Men1, Mest, Mex3a, Mfap3l, Mgat4a, Mib1, Mief1, Minar1,
Mipol1, Mkln1, Mob1b, Mob3b, Mospd2, Pfn2, Mpi, Mpp2, Mpped2, Mras, Ms4a1, Msc, Msl2, Mtcl3, Mthfr, Mtr, Mtrr, Mturn, Mtus1, Mtus2, Muc15, Mxd1, Mxi1, Mxra7, Myadm,
Mybpc1, Mycbp2, Myd88, Myh9, Mylip, Mylk, Myo3a, Myzap, N4bp1, Naa11, Naa50, Naa60, Nanp, NAT16, Ncald, Ncam1, Ncoa3, Ncor1, Ncs1, Nebl, Necab1, Nedd4, Nedd4l, Neil2, Nek7,
Nemp2, Neto2, Neurl1b, Neurog2, Nfasc, Nfatc2ip, Nfatc3, Nfia, Nfib, Ngfr, Nid1, Ninl, Nipa1, Nipal3, Nkain1, Nkd1, Nkx2-1, Nlk, Nlrc5, Nme4, Nmnat2, Nmt1, Nol4, Nolc1, Npr3,
Nptx1, Nr1d2, Nr1h4, Nr2c2, Nr2f2, Nr3c1, Nr3c2, Nr4a2, Nr4a3, Nrbp1, Nrep, Nrg3, Nrip1, Nrxn1, Nsd2, Nsl1, Nsmf, Nt5c3, Nt5dc3, Ntm, Ntrk2, Ntrk3, Nuak1, Nubpl, Nucks1,
Nudt13, Nudt16, Nudt19, Nudt21, Nufip2, Nwd2, Nxpe3, Nxph3, Nyx, Oaz2, Ocm, OCM2, Onecut2, Opa3, Oprk1, Oxr1, P2ry10, P2ry13, Pa2g4, Pabir2, Pak5, Pank1, Pank2, Papolb, Pag1, Pappa,
Paqr4, Parp11, Parp8, Pate2, Patj, Pax2, Pax6, Pcdh10, Pcdh18, Pcdh19, Pcdh7, Pcdhb16, Pcdhb9, Pcgf5, Pcnp, Pcp4l1, Pcsk6, Pctp, Pde10a, Pde11a, Pde6d, Pde7b, Pde8b, Pdhx, Pdk3,
Pdlim3, Pdpk1, Peak1, Peg10, Peli1, Peli2, Pemt, Pex19, Pex3, Pfkfb2, Pfkfb3, Pgap1, Pgm2, Pgm3, Pgp, Pgr, Pgrmc2, Phc3, Phf12, Phf13, Phf14, Phf20l1, Phf24, Phf6, Phlpp2,
Phox2a, Pik3cg, Pik3r3, Pip4k2c, Pirt, PLAC4, Plag1, Plcb4, Plcxd3, Pld1, Plec, Plekha3, Plekha7, Plekha8, Plekhb1, Plekhb2, Plekhm3, Plk3, Plxna1, Plxna4, Pmm1, Pnma2, Pnma8b, Pnrc2, POC1B-GALNT4,
Podxl, Poldip3, Polr2m, Polr3f, Pop4, Pou2f1, Pou2f3, Ppargc1b, Ppfia2, Ppia, Ppm1d, Ppp1r12b, Ppp1r9a, Ppp2r5c, Ppp5c, Pprc1, Prdm1, Prdm11, Prickle2, Prkar2a, Prkcb, Prkci, Prkg1, Prmt5, Prnd,
Prom1, Prom2, Prpf40a, Prr13, Prr3, Prr5l, Prrc2b, Prrx1, Prune2, Psd3, Psip1, Psmd9, Psmf1, Pspc1, Ptbp2, Ptcd1, Ptcd3, Pten, Ptgdr, Ptgs2, Ptp4a2, Ptpdc1, Ptpn1, Ptpn11, Ptpn14,
Ptpn2, Ptpn6, Ptprj, Ptprm, Ptprn2, Ptpro, Pus7l, Qki, Qtman, Rab11a, Rab11fip4, Rab1b, Rab22a, Rab39b, Rad51b, Ralgapa2, Ramp1, Ranbp10, Ranbp17, Rap1gap2, Rap2b, Rapgef4, Rasd1, Raver2, Rbfox2,
Rbl2, Rbm12, Rbm14, Rbm33, Rbm47, Rbm8a, Rc3h1, Rell1, Reps2, Ret, Rev3l, Rfk, Rfwd3, Rfx7, Rgl2, Rgs3, Rhbdf1, Rheb, Rhobtb3, Ric3, Rictor, Rims3, Rims4, Rnaseh2c, Rnf128,
Rnf135, Rnf144b, Rnf170, Rnf187, Rnf24, Rnf40, Rngtt, Rora, Rpgrip1l, Rpusd1, Rragd, Rrm2b, Rs1, Rsbn1, Rspo2, Rspo4, Rtkn2, Rtl5, Rubcn, S100A11P1, Sall1, Samd12, Samd5, Sap18, Sap30l,
Saraf, Satb2, Sav1, Sc5d, Scai, Scara3, Scarb2, Scd1, Scel, Scn2a, Scn4a, Scn4b, Scube2, Sdc4, Sdhaf1, Sdhc, Sec22a, Sec22b, Sec23ip, Sec31b, Sec62, Seh1l, Sele, Sema3a, Sema5b,
Sema6a, Sephs1, Sla, Sertad2, Sestd1, Setbp1, Sf3a1, Sf3b3, Sfpq, Sfrp2, Sgca, Sgcd, Sgk1, Sgk3, Sgpl1, Sgtb, Sh2d2a, Sh2d4b, Sh3bgrl2, Sh3bp5l, Sh3kbp1, Sh3pxd2a, Sh3rf3, Sh3tc2, Shank2,
Shank3, She, Shisa6, Shisa7, Siah3, Siglec1, Sike1, Sim2, Sin3b, Sirt3, Sit1, Six1, Six4, Ski, Slamf8, Slc11a2, Slc12a5, Slc12a7, Slc14a1, Slc16a2, Slc17a8, Slc18a2, Slc22a23, Slc23a1, Slc24a1,
Gda, Slc25a42, Slc2a3, Slc30a4, Slc30a6, Slc30a9, Slc34a2, Slc34a3, Slc38a2, Slc39a14, Slc43a3, Slc5a7, Slc5a8, Slc6a1, Slc6a15, Slc6a6, Slc7a2, Slc7a6, Slc8a2, Slc8a3, Slco3a1, Slitrk6, Slmap, Smarcc1, Smc1a,
Smim8, Snn, Snph, Snrk, Snw1, Snx18, Snx30, Snx6, Socs5, Sohlh2, Sorcs3, Sos1, Sox6, Sox7, Sp1, Sp4, Spag16, Spata13, Spata33, Spcs3, Specc1l, Spef2, Spen, Spin4, Spire1,
Spop, Sppl2c, Spred1, Sprn, SPRR2A, Spty2d1, Srek1ip1, Srgap1, Srgap3, Srp68, Srsf1, Srsf6, Srxn1, Ssh2, Sspn, Sspo, Ssr1, Ssr3, St6galnac2, St7l, St8sia1, St8sia4, St8sia5, Stam, Stambp,
Stard4, Stat3, Stat6, Stau2, Stc1, Stim2, Stk32b, Stk35, Stk38, Stk38l, Stk4, Stmn2, Ston1, Strn, Strn4, Stx17, Stx3, Stx6, Suclg2, Sult4a1, Syngr2, Synj1, Synj2, Synpo, Synpo2,
Syt15, Syt2, Syt9, Tab3, Tada1, Taf5l, Taok1, Taok2, Tasp1, Tax1bp1, Tbc1d15, Tbc1d22b, Tbc1d2b, Tbc1d9, Tbcel, Tbk1, Tc2n, Tchh, Tdg, Tdrkh, Tead1, Tent5c, Terf2ip, Tert, Tfap2a,
Tfdp1, Tgfa, Thap12, Thbs2, Tiam2, Timp2, Timp3, Tjp2, Tkfc, Tlcd4, Tll2, Tln2, Tmcc1, Tmed1, Tmem131, Tmem132d, TMEM133, Tmem135, Tmem170b, Tmem185b, Tmem192, Tmem201, Tmem229b, Tmem25, Tmem260,
Tmem38a, Tmem50b, Tmem51, Tmem64, Tmem74b, Tmod2, Tmod3, Tmpo, Tmppe, Tmprss11d, Tnc, Tnfaip1, Tnks, Tnni1, Tnrc6b, Tom1l2, Tomm40, Tor1aip2, Tox2, Lcp1, TP63, Tpcn1, Tpm1, Tpm4, Traf3,
Trak2, Tram1, Trerf1, Trhde, Trib1, Tril, Trim2, Trim35, Trim36, Trim39, Trim45, Trim46, Trim56, Trmt9b, Trmu, Trp53inp1, Trp53inp2, Trub1, Tsc1, Tsku, Tspan1, Tspan9, Tspoap1, Tspyl4, Tspyl5,
Ttc14, Ttc38, Ttc9, Ttll11, Ttll3, Ttll6, Tulp1, Tyw5, Ubac2, Ubap1, Ubb, Ube2d4, Ube2h, Ube2q1, Ube2ql1, Ube4a, Ublcp1, Ubn2, Ubp1, Ubqln1, Ubxn10, Ubxn2b, Unc5d, Unc80, Usp13,
Usp31, Usp33, Usp48, Usp8, Vamp7, Vapa, Vapb, Vbp1, Vcf1, Vgll3, Vgll4, Vps13c, Vps37a, Vps53, Vsx1, Wdr26, Wdr37, Wdr46, Wdr7, Wdr82, Whr1, Wipf2, Wnt2, Wnt5a, Wsb2,
Wscd2, Wwc1, Wwtr1, Xpc, Xpo4, Xylt1, Yes1, Yipf6, Yod1, Ythdc1, Ythdc2, Ythdf2, Ywhah, Zbtb1, Zbtb39, Zbtb41, Zbtb44, Zc3h12b, Zc3h7b, Zc3hav1, Zcchc14, Zdhhc3, Zeb1, Zeb2, Zfp148,
Zfp185, Zfp512, Zfp609, Zfp618, Zfp652, Zfp654, Zfp664, Zfp704, Zfp711, Zfp770, Zfp787, Zfp865, Zfp91, Zkscan8, Zmat3, Zmpste24, ZNF236, ZNF25, ZNF275, ZNF292, ZNF449, ZNF606, ZNF644, Znrf1, Znrf3,
Zscan12, Zswim5, Zw10, Zxdc
